inositol phosphate biosynthetic process
Macaca mulatta, Gene Ontology annotations

The chemical reactions and pathways resulting in the formation of an inositol phosphate, 1,2,3,4,5,6-cyclohexanehexol, with one or more phosphate groups attached.

Identifier: GO:0032958
Synonyms: inositol phosphate anabolism; inositol phosphate biosynthesis; inositol phosphate formation; inositol phosphate synthesis
Parent terms: is a inositol phosphate metabolic process; is a polyol biosynthetic process; is a organophosphate biosynthetic process
Aspect: biological process
Evidence codes: IBA biological aspect of ancestor; IEA electronic annotation

Genes annotated directly (4):
- PPIP5K1 (diphosphoinositol pentakisphosphate kinase 1): involved in, IBA
- PPIP5K2 (diphosphoinositol pentakisphosphate kinase 2): involved in, IBA
- IPPK (inositol-pentakisphosphate 2-kinase): involved in, IBA
- ITPKB (inositol-trisphosphate 3-kinase B): involved in, IEA; IBA

Genes annotated directly: involved in, IBA; IEA (6):
IP6K1 IP6K2 IP6K3 IPMK ITPKA ITPKC
